microRNA set: cerebral cortex development
Species: Homo sapiens
Database: miEAA, miRPathDB GO Biological process mature

microRNAs (7):
- hsa-miR-133a-5p
- hsa-miR-133b
- hsa-miR-138-5p
- hsa-miR-145-5p
- hsa-miR-199a-5p
- hsa-miR-200c-3p
- hsa-miR-31-3p
